Gene set: GOBP_POSITIVE_REGULATION_OF_TELOMERE_MAINTENANCE_VIA_TELOMERE_LENGTHENING
Species: Mus musculus
Database: MSigDB 2026.2.Mm, GO biological process
Description: positive regulation of telomere maintenance via telomere lengthening
Exact source: GO:1904358

Members (28):
Atm Atr Cct2 Cct3 Cct4 Cct5 Cct6a Cct7 Cct8 Ctnnb1 Dhx36 Dkc1 Fbxo4 Gch1 Hnrnpa1 Hnrnpa2b1 Hnrnpd Naf1 Parn Pot1a Pot1b Ptges3 Rtel1 Tcp1 Terc
Tnks Wnt3a Wrap53
